GAD Gene-Disease Associations
Organism: Homo sapiens
Source: Harmonizome
Gene-disease associations curated from genetic association studies

FCN2, MASP2, MBL2, PTPN22 (bacterial infections; postoperative complications; disease cluster belonging to disease group infection (Genetic Association Database))
IL10 (hepatitis c virus infection.; disease cluster belonging to disease group infection (Genetic Association Database))
HLA-DRB1, ICAM1 (polymyalgia rheumatica; recurrence; vasculitis; disease cluster belonging to disease group unknown (Genetic Association Database))
CYP2A6, CYP2B6, CYP3A4, CYP3A5 (body weight; hiv infections; disease cluster belonging to disease group metabolic (Genetic Association Database))
CTLA4 (rheumatoid arthritis; celiac disease; disease cluster belonging to disease group immune (Genetic Association Database))
APOE (nerve degeneration)
HTR2A (schizophrenia; therapeutic response; disease cluster belonging to disease group psych (Genetic Association Database))
TP53 (carcinoma, squamous cell; esophageal neoplasms; oesophageal neoplasm; papillomavirus infections; squamous cell carcinoma; disease cluster belonging to disease group cancer (Genetic Association Database))
HLA-DRB1 (viral clearance; disease cluster belonging to disease group infection (Genetic Association Database))
CD4, HLA-A (hiv infections; pregnancy complications, infectious; [x]human immunodeficiency virus disease; disease cluster belonging to disease group infection (Genetic Association Database))
ADRB2, TNF (heart failure; ventricular dysfunction, left; disease cluster belonging to disease group cardiovascular (Genetic Association Database))
MMP3 (brain infarction; cerebral arterial diseases; disease cluster belonging to disease group cardiovascular (Genetic Association Database))
SELE (premature coronary artery disease.)
FOXP3, MBL2 (graves disease; graves' disease; hashimoto disease; disease cluster belonging to disease group immune (Genetic Association Database))
XRCC3 (neoplasms, radiation-induced; thyroid neoplasm; thyroid neoplasms; disease cluster belonging to disease group cancer (Genetic Association Database))
PTPN22 (multiple sclerosis; crohn's disease; disease cluster belonging to disease group immune (Genetic Association Database))
HFE, HLA-A, TFRC (leukemia; hemochromatosis; iron metabolism; disease cluster belonging to disease group cancer (Genetic Association Database))
ABCG5, ABCG8, LIPC (hypercholesterolemia; insulin resistance; disease cluster belonging to disease group metabolic (Genetic Association Database))
HNF1A (diabetes mellitus; diabetes mellitus type ii; diabetes mellitus, insulin-dependent; diabetes mellitus, type 1; diabetes mellitus, type 2; hypertension; disease cluster belonging to disease group metabolic (Genetic Association Database))
ACE (early onset of esrf in pkd1 adult polycystic kidney disease; disease cluster belonging to disease group other (Genetic Association Database))
APEX1, OGG1, XRCC1, XRCC3 (dna damage; radiation injuries; disease cluster belonging to disease group other (Genetic Association Database))
ATF6 (cardiovascular diseases; hyperlipidemia, familial combined; disease cluster belonging to disease group cardiovascular (Genetic Association Database))
RET (multiple endocrine neoplasia type 2a; An autosomal dominant disease characterized by medullary carcinoma of the thyroid, pheochromocytoma, hyperparathyroidism, and occasionally cutaneous lichen amyloidosis. (Human Disease Ontology, DOID_0050430))
MTHFR (chronic renal failure; diabetes mellitus, insulin-dependent; diabetes mellitus, type 1; diabetic nephropathies; diabetic nephropathy; hyperhomocysteinemia; kidney failure, chronic; proteinuria; disease cluster belonging to disease group unknown (Genetic Association Database))
KRAS (carcinoma, pancreatic ductal)
CCR5 (hcv infection; disease cluster belonging to disease group infection (Genetic Association Database))
CCR5, NOS3 (hiv; hypertension; nephrotic syndrome; disease cluster belonging to disease group infection (Genetic Association Database))
IL4, IL4R (drug hypersensitivity; shock; urticaria; disease cluster belonging to disease group pharmacogenomic (Genetic Association Database))
HLA-A, HLA-B, HLA-DRB1 (diabetes mellitus; polycystic kidney, autosomal dominant; disease cluster belonging to disease group unknown (Genetic Association Database))
IL4 (asthma. fev(1); disease cluster belonging to disease group immune (Genetic Association Database))
